Organism: Homo sapiens
Source: miEAA, miRPathDB GO Biological process mature

microRNAs (36):
- hsa-miR-33b-5p
- hsa-miR-144-3p
- hsa-miR-141-3p
- hsa-miR-574-3p
- hsa-miR-200a-3p
- hsa-miR-6838-5p
- hsa-miR-146a-5p
- hsa-miR-125a-5p
- hsa-miR-196b-5p
- hsa-miR-200b-3p
- hsa-miR-5701
- hsa-miR-103a-3p
- hsa-miR-203a-3p
- hsa-miR-200c-3p
- hsa-miR-205-5p
- hsa-miR-204-5p
- hsa-miR-140-5p
- hsa-miR-582-5p
- hsa-miR-499a-3p
- hsa-miR-199a-5p
- hsa-miR-199a-3p
- hsa-miR-128-3p
- hsa-miR-101-3p
- hsa-miR-15b-5p
- hsa-miR-195-5p
- hsa-miR-133b
- hsa-miR-181a-5p
- hsa-miR-214-3p
- hsa-miR-296-5p
- hsa-miR-24-3p
- hsa-miR-668-3p
- hsa-miR-363-3p
- hsa-miR-15a-5p
- hsa-miR-497-5p
- hsa-miR-424-5p
- hsa-miR-181b-5p

microRNA set: positive regulation of cardiac muscle tissue development
